Organism: Xenopus tropicalis
Source: Gene Ontology annotations
Aspect: molecular function
Evidence codes: IEA electronic annotation

Genes annotated directly (1):
- mgat3 (mannosyl (beta-1,4-)-glycoprotein beta-1,4-N-acetylglucosaminyltransferase): enables, IEA

GO term: beta-1,4-mannosylglycoprotein 4-beta-N-acetylglucosaminyltransferase activity
Catalysis of the reaction: UDP-N-acetyl-D-glucosamine + beta-D-mannosyl-R = UDP + 4-(N-acetyl-beta-D-glucosaminyl)-beta-D-mannosyl-R.
Identifier: GO:0003830
Parent terms: is a acetylglucosaminyltransferase activity; is a catalytic activity, acting on a glycoprotein
